# Bace2

Organism: Mus musculus
Source: miEAA, miRTarBase mature

microRNAs (2):
mmu-miR-298-5p, mmu-miR-328-3p
